# Axenfeld-Rieger syndrome

Organism: Rattus norvegicus
Source: Rat Genome Database disease ontology annotations
Evidence codes: ISO sequence orthology

An eye disease characterized by anterior segment ocular dysgenesis in addition to systemic abnormalities such as dental, cardiac, craniofacial, and abdominal wall defects.

Genes annotated directly (6):
- Col4a1 (collagen type IV alpha 1 chain): ISO from ClinVar PMID:16199547; ISO from CTD PMID:17696175
- Dact1 (dishevelled-binding antagonist of beta-catenin 1): ISO from ClinVar PMID:26893459
- Foxc1 (forkhead box C1): ISO PMID:12614756; ISO PMID:15477465; ISO PMID:18498376; 1 more
- Fras1 (Fraser extracellular matrix complex subunit 1): ISO from ClinVar PMID:25741868
- Pitx2 (paired-like homeodomain 2): ISO PMID:16876867; ISO PMID:19052653; ISO from ClinVar PMID:25741868
- Ptch1 (patched 1): ISO from ClinVar PMID:26893459

Further genes annotated to more specific terms (3):
Bmp4, Ift140, Hmgn2

Identifier: DOID:14686
Synonyms: Axenfeld anomaly; Axenfeld-Rieger anomaly; Axenfeld-Rieger anomaly with or without cardiac defects and/or sensorineural hearing loss; Axenfeld syndrome; iridogoniodysgenesis with somatic anomalies; RGS - Rieger syndrome
Parent terms: is a autosomal dominant disease; is a syndrome; is a Eye Abnormalities
Child terms with annotated genes: Axenfeld-Rieger syndrome type 1 (2); Axenfeld-Rieger syndrome type 3 (3)
